regulation of cholesterol efflux
Gallus gallus, Gene Ontology annotations

Any process that modulates the frequency, rate or extent of cholesterol efflux. Cholesterol efflux is the directed movement of cholesterol, cholest-5-en-3-beta-ol, out of a cell or organelle.

Identifier: GO:0010874
Parent terms: is a regulation of cholesterol transport
Regulates: regulates cholesterol efflux
Child terms with annotated genes: positive regulation of cholesterol efflux (12); negative regulation of cholesterol efflux (2)
Aspect: biological process
Evidence codes: IEA electronic annotation

Genes annotated directly (3):
- ABCA5 (ATP binding cassette subfamily A member 5): involved in, IEA
- APOA1BP (apolipoprotein A-I binding protein): involved in, IEA
- LAMTOR1 (late endosomal/lysosomal adaptor, MAPK and MTOR activator 1): involved in, IEA

Further genes annotated to more specific terms (14):
- ABCA1 (ATP binding cassette subfamily A member 1)
- ABCA3 (ATP binding cassette subfamily A member 3)
- ABCG1 (ATP binding cassette subfamily G member 1)
- ABCG4 (ATP binding cassette subfamily G member 4)
- ADIPOQ (adiponectin, C1Q and collagen domain containing)
- APOA1 (apolipoprotein AI)
- CAV1 (caveolin 1)
- EEPD1 (endonuclease/exonuclease/phosphatase family domain containing 1)
- EGF (epidermal growth factor)
- NR1H3 (nuclear receptor subfamily 1 group H member 3)
- PLTP (phospholipid transfer protein)
- PTCH1 (patched 1)
- SHH (sonic hedgehog)
- SIRT1 (sirtuin 1)
